NONHSAG002529
Homo sapiens, miEAA, NPInter mature

microRNAs (9):
- hsa-miR-378a-5p
- hsa-miR-378b
- hsa-miR-378d
- hsa-miR-378c
- hsa-miR-378f
- hsa-miR-378h
- hsa-miR-378e
- hsa-miR-422a
- hsa-miR-378i
